Bardet-Biedl syndrome 10
Drosophila melanogaster, Alliance of Genome Resources disease annotations

A Bardet-Biedl syndrome that has material basis in homozygous or compound heterozygous mutation in the BBS10 gene on chromosome 12q21.

Identifier: DOID:0110132
Synonyms: Bardet-Biedl syndrome type 10; BBS10; BBS10-related condition
Parent terms: is a Bardet-Biedl syndrome
Evidence codes: IEA electronic annotation

Associated genes (1):
- CCT5 (Chaperonin containing TCP1 subunit 5): implicated via orthology, IEA based on CCT5 (Sce)
